# Gamma-Delta T CL0000798

Organism: Homo sapiens
Source: Enrichr library Azimuth Cell Types 2021
Set type: marker genes of a cell type
Resource: https://azimuth.hubmapconsortium.org/

Genes (10):
- KLRD1 (killer cell lectin like receptor D1)
- CD7 (CD7 molecule)
- KLRC1 (killer cell lectin like receptor C1)
- NKG7 (natural killer cell granule protein 7)
- TRDC (T cell receptor delta constant)
- TRDV2 (T cell receptor delta variable 2)
- TRGC1 (T cell receptor gamma constant 1)
- TRGC2 (T cell receptor gamma constant 2)
- KLRG1 (killer cell lectin like receptor G1)
- TRGV9 (T cell receptor gamma variable 9)
